# OLQshVR

Organism: Caenorhabditis elegans
Source: Alliance of Genome Resources curated wild-type expression

Quadrant outer labial sheath

Genes expressed here (3):
- ptr-10 (SSD domain-containing protein): (Nematoda Life Stage, in situ reporter) PMID:18508862
- mls-2 (Homeobox protein mls-2): (embryo Ce, in situ reporter) PMID:22537498
- inx-13 (Innexin): (Nematoda Life Stage, in situ reporter) PMID:19621339

Identifier: WBbt:0004427
Parent terms: is a OL sheath cell; part of anterior ganglion (post); part of OL quadrant ventral right sensillum
